activin receptor complex
Sus scrofa, Gene Ontology annotations

A protein complex that acts as an activin receptor. Heterodimeric activin receptors, comprising one Type I activin receptor and one Type II receptor polypeptide, and heterotrimeric receptors have been observed.

Identifier: GO:0048179
Parent terms: is a plasma membrane signaling receptor complex; is a serine/threonine protein kinase complex
Aspect: cellular component
Evidence codes: IBA biological aspect of ancestor; IEA electronic annotation

Genes annotated directly (2):
- ACVR1B (activin A receptor type 1B): part of, IEA
- ACVR1C (activin A receptor type 1C): part of, IBA; IEA

Genes annotated directly: part of, IBA (4):
ACVR2A, ACVR2B, TGFBR1, TGFBR2
